Organism: Schizosaccharomyces pombe
Source: PomBase single-locus phenotype annotations (part 2 of 2)

Genes whose perturbation gives this phenotype, continued:
- nse3: nse3-1 (unknown, Not assayed or wild type, cell growth assay) PMID:15331764; nse3-R254E (amino_acid_mutation, Not assayed or wild type, cell growth assay) PMID:26446992
- nse4 (non-structural maintenance of chromosome element 4): nse4-3 (unknown, Not assayed or wild type, cell growth assay) PMID:25002536
- nse5: nse5delta (deletion, cell growth assay) PMID:19264558; nse5delta (deletion, cell growth assay) PMID:25002536; nse5delta (deletion, cell growth assay) PMID:22927644
- nse6: nse6delta (deletion, cell growth assay) PMID:19264558; nse6delta (deletion, cell growth assay) PMID:25002536
- nts1: nts1delta (deletion, cell growth assay) PMID:25002536
- nup124: nup124delta (deletion, cell growth assay) PMID:19264558; nup124delta (deletion, competitive growth assay) PMID:20537132
- nup132: nup132delta (deletion, cell growth assay) PMID:38917328; nup132delta (deletion, cell growth assay) PMID:33159083
- nup97: nup97delta (deletion, competitive growth assay) PMID:20537132
- oca2: oca2delta (deletion, cell growth assay) PMID:23173672
- pab1: pab1delta (deletion, cell growth assay) PMID:19264558; pab1-1 (amino_acid_insertion, Not assayed or wild type, cell growth assay) PMID:27398807
- pap1: pap1delta (deletion, cell growth assay) PMID:19264558; pap1delta (deletion, competitive growth assay) PMID:20537132
- pcn1: pcn1-15 (amino_acid_mutation, Not assayed or wild type, cell growth assay) PMID:17515930
- pds5: pds5delta (deletion, cell growth assay) PMID:19264558
- pek1: pek1delta (deletion, cell growth assay) PMID:19264558; pek1delta (deletion, competitive growth assay) PMID:20537132
- pfl8: pfl8delta (deletion, competitive growth assay) PMID:20537132
- pho7: pho7delta (deletion, cell growth assay) PMID:19264558; pho7delta (deletion, competitive growth assay) PMID:20537132
- pka1: pka1delta (deletion, cell growth assay) PMID:19264558; pka1delta (deletion, competitive growth assay) PMID:20537132; pka1delta (deletion, cell growth assay) PMID:24928510; 1 more
- pku70: pku70delta (deletion, cell growth assay) PMID:38718864
- pku80: pku80delta (deletion, cell growth assay) PMID:29697047
- plb1: plb1delta (deletion, competitive growth assay) PMID:20537132
- pli1 (SUMO E3 ligase Pli1): pli1delta (deletion, cell growth assay) PMID:26221037
- pmk1: pmk1delta (deletion, cell growth assay) PMID:19264558; pmk1delta (deletion, competitive growth assay) PMID:20537132
- pnk1: pnk1-D74A (amino_acid_mutation, Not assayed or wild type, cell growth assay) PMID:22748672; pnk1delta (deletion, cell growth assay) PMID:19264558; pnk1delta (deletion, competitive growth assay) PMID:20537132; 3 more
- pob3: pob3delta (deletion, cell growth assay) PMID:17614284
- pof3: pof3delta (deletion, cell growth assay) PMID:19264558; pof3delta (deletion, cell growth assay) PMID:23349636
- ppa2: ppa2delta (deletion, cell growth assay) PMID:38971312
- ppk33: ppk33delta (deletion, cell growth assay) PMID:19264558; ppk33delta (deletion, competitive growth assay) PMID:20537132
- ppr5 (PPR repeat-containing protein Ppr5): ppr5delta (deletion, competitive growth assay) PMID:20537132
- ppr8: ppr8delta (deletion, competitive growth assay) PMID:20537132
- ppx1: ppx1delta (deletion, cell growth assay) PMID:26791325
- prw1: prw1delta (deletion, cell growth assay) PMID:17450151
- psm1: psm1-K536A,K1200A (amino_acid_mutation, Not assayed or wild type, cell growth assay) PMID:29898918
- psm3: psm3-A561E (amino_acid_mutation, Not assayed or wild type, cell growth assay) PMID:29735656
- pst2 (Clr6 histone deacetylase complex subunit Pst2): pst2delta (deletion, cell growth assay) PMID:23173672
- pub1: pub1delta (deletion, cell growth assay) PMID:19264558; pub1delta (deletion, cell growth assay) PMID:23173672
- puf4: puf4delta (deletion, competitive growth assay) PMID:20537132
- pxd1: pxd1-PIP5A (amino_acid_mutation, Not assayed or wild type, cell growth assay) PMID:32692737; pxd1delta108-226 (partial_amino_acid_deletion, Not assayed or wild type, cell growth assay) PMID:32692737; pxd1-PIP5A-delta108-226 (amino_acid_deletion_and_mutation, Not assayed or wild type, cell growth assay) PMID:32692737
- rad1: rad1delta (deletion, cell growth assay) PMID:19264558; rad1delta (deletion, competitive growth assay) PMID:20537132; rad1delta (deletion, cell growth assay) PMID:23173672; 1 more
- rad17: rad17delta (deletion, cell growth assay) PMID:19264558; rad17delta (deletion, competitive growth assay) PMID:20537132; rad17delta (deletion, competitive growth assay) PMID:30148840; 1 more
- rad21: rad21-K1 (unknown, Not assayed or wild type, cell growth assay) PMID:18045993
- rad24: rad24delta (deletion, cell growth assay) PMID:19264558; rad24delta (deletion, cell growth assay) PMID:26791325
- rad26: rad26delta (deletion, cell growth assay) PMID:19264558; rad26delta (deletion, cell growth assay) PMID:25795664; rad26delta (deletion, cell growth assay) PMID:27687866
- rad3: rad3delta (deletion, cell growth assay) PMID:19264558; rad3delta (deletion, cell growth assay) PMID:24074952; rad3delta (deletion, cell growth assay) PMID:37200372; 8 more
- rad4: rad4-T15V (amino_acid_mutation, Not assayed or wild type, cell growth assay) PMID:24074952; rad4-K56A (amino_acid_mutation, Not assayed or wild type, cell growth assay) PMID:24074952; rad4-K151A (amino_acid_mutation, Not assayed or wild type, cell growth assay) PMID:24074952; 5 more
- rad50 (DNA repair protein Rad50): rad50S (amino_acid_mutation, Not assayed or wild type, cell growth assay) PMID:19150433; rad50-C1G (amino_acid_mutation, Not assayed or wild type, cell growth assay) PMID:30104346; rad50-K1187E (amino_acid_mutation, Not assayed or wild type, cell growth assay) PMID:21441914; 6 more
- rad51: rad51+ (wild_type, Overexpression, cell growth assay) PMID:24741789; rad51delta (deletion, cell growth assay) PMID:19264558; rad51delta (deletion, cell growth assay) PMID:26791325; 6 more
- rad52: rad52delta (deletion, cell growth assay) PMID:39789818; rad52delta (deletion, cell growth assay) PMID:17307401; rad52delta (deletion, cell growth assay) PMID:27687866; 5 more
- rad54: rad54-KR (amino_acid_mutation, Not assayed or wild type, cell growth assay) PMID:27697832; rad54delta (deletion, cell growth assay) PMID:19264558; rad54delta (deletion, cell growth assay) PMID:26791325; 2 more
- rad55: rad55delta (deletion, cell growth assay) PMID:19264558; rad55delta (deletion, cell growth assay) PMID:26791325; rad55delta (deletion, cell growth assay) PMID:17515930; 1 more
- rad57 (DNA recombination mediator, RecA family ATPase Rad57/Rhp57): rad57delta (deletion, cell growth assay) PMID:19264558; rad57delta (deletion, competitive growth assay) PMID:20537132; rad57delta (deletion, competitive growth assay) PMID:30148840; 1 more
- rad60: rad60-E380R (amino_acid_mutation, Not assayed or wild type, cell growth assay) PMID:19363481; rad60-E380R (amino_acid_mutation, Not assayed or wild type, cell growth assay) PMID:21444718
- rad9: rad9-T225C,S319A,S320A,T321A (amino_acid_mutation, Not assayed or wild type, cell growth assay) PMID:21095590; rad9delta (deletion, cell growth assay) PMID:19264558; rad9delta (deletion, competitive growth assay) PMID:20537132; 3 more
- rav1: rav1delta (deletion, cell growth assay) PMID:19264558
- rds1 (protein rds1): rds1delta (deletion, competitive growth assay) PMID:20537132
- rev7 (DNA polymerase zeta Rev7): rev7delta (deletion, cell growth assay) PMID:29697047
- rgp1: rgp1delta (deletion, cell growth assay) PMID:19264558; rgp1delta (deletion, competitive growth assay) PMID:20537132; rgp1delta (deletion, cell growth assay) PMID:23703609
- rho2: rho2delta (deletion, cell growth assay) PMID:19264558; rho2delta (deletion, competitive growth assay) PMID:20537132
- rhp18: rhp18delta (deletion, cell growth assay) PMID:17515930; rhp18delta (deletion, cell growth assay) PMID:38718864
- ric1: ric1delta (deletion, cell growth assay) PMID:23703609
- rlp1: rlp1delta (deletion, cell growth assay) PMID:15336631
- rmr1: rmr1delta (deletion, competitive growth assay) PMID:20537132
- rnc1: rnc1delta (deletion, cell growth assay) PMID:19264558; rnc1delta (deletion, competitive growth assay) PMID:20537132
- rpl1702: rpl1702delta (deletion, cell growth assay) PMID:19264558
- rps2402: rps2402delta (deletion, cell growth assay) PMID:19264558
- rps3001: rps3001delta (deletion, cell growth assay) PMID:19264558
- rps402: rps402delta (deletion, cell growth assay) PMID:19264558
- rps403: rps403delta (deletion, competitive growth assay) PMID:20537132
- rqh1: rqh1delta (deletion, cell growth assay) PMID:27729451; rqh1delta (deletion, cell growth assay) PMID:20661445; rqh1delta (deletion, cell growth assay) PMID:31584934
- rrp36: rrp36delta (deletion, competitive growth assay) PMID:20537132
- rtt109: rtt109delta (deletion, cell growth assay) PMID:19264558; rtt109delta (deletion, competitive growth assay) PMID:20537132
- rxt2: rxt2delta (deletion, competitive growth assay) PMID:20537132
- ryh1: ryh1delta (deletion, cell growth assay) PMID:19264558; ryh1delta (deletion, cell growth assay) PMID:23703609
- sam1: sam1-1 (amino_acid_mutation, Not assayed or wild type, cell growth assay) PMID:30240645
- sap18: sap18delta (deletion, cell growth assay) PMID:19264558
- scs7: scs7delta (deletion, cell growth assay) PMID:19264558; scs7delta (deletion, competitive growth assay) PMID:20537132
- sec22: sec22delta (deletion, cell growth assay) PMID:19264558; sec22delta (deletion, competitive growth assay) PMID:20537132
- sec2302: sec2302delta (deletion, competitive growth assay) PMID:20537132
- sec65 (RNA-binding signal recognition particle subunit Sec65): sec65delta (deletion, competitive growth assay) PMID:20537132
- set9: set9-Y220A (amino_acid_mutation, Knockdown, cell growth assay) PMID:15550243; set9delta (deletion, cell growth assay) PMID:15550243
- sfr1 (DNA recombination mediator Sfr1): sfr1delta (deletion, cell growth assay) PMID:19185548
- sft1: sft1delta (deletion, cell growth assay) PMID:19264558
- sgf29: sgf29delta (deletion, cell growth assay) PMID:19264558
- sgf73: sgf73delta (deletion, cell growth assay) PMID:19264558
- sin1: sin1delta (deletion, cell growth assay) PMID:23703609
- slx8: slx8-29 (unknown, Not assayed or wild type, cell growth assay) PMID:27398807; slx8-29 (unknown, Not assayed or wild type, cell growth assay) PMID:26221037; slx8-R247G (amino_acid_mutation, Not assayed or wild type, cell growth assay) PMID:28552615
- smc5: smc5-S610G (amino_acid_mutation, Not assayed or wild type, cell growth assay) PMID:28134253; smc5-Y612G (amino_acid_mutation, Not assayed or wild type, cell growth assay) PMID:28134253; smc5-R609E,R615E (amino_acid_mutation, Not assayed or wild type, cell growth assay) PMID:28134253
- smc6: smc6-X (amino_acid_mutation, Not assayed or wild type, cell growth assay) PMID:26446992; smc6-74 (amino_acid_mutation, Not assayed or wild type, cell growth assay) PMID:26446992
- snz1 (pyridoxal 5'-phosphate synthase (glutamine hydrolyzing)): snz1delta (deletion, competitive growth assay) PMID:20537132
- spc19: spc19delta (deletion, cell growth assay) PMID:26791325
- spd1: spd1delta (deletion, competitive growth assay) PMID:20537132
- spo20: spo20delta (deletion, cell growth assay) PMID:19264558
- SPOM_SPAC1399.02: SPAC1399.02delta (deletion, competitive growth assay) PMID:20537132
- SPOM_SPAC13C5.04 (amidotransferase): SPAC13C5.04delta (deletion, cell growth assay) PMID:19264558
- SPOM_SPAC1805.14: SPAC1805.14delta (deletion, cell growth assay) PMID:19264558
- SPOM_SPAC9.02C: SPAC9.02cdelta (deletion, cell growth assay) PMID:19264558; SPAC9.02cdelta (deletion, competitive growth assay) PMID:20537132
- SPOM_SPBC1289.14: SPBC1289.14delta (deletion, cell growth assay) PMID:19264558
- SPOM_SPBC15C4.04C: SPBC15C4.04cdelta (deletion, competitive growth assay) PMID:20537132
- SPOM_SPBC16A3.17C: SPBC16A3.17cdelta (deletion, cell growth assay) PMID:19264558
- SPOM_SPBC16G5.06: SPBC16G5.06delta (deletion, cell growth assay) PMID:19264558; SPBC16G5.06delta (deletion, competitive growth assay) PMID:20537132
- SPOM_SPBC1921.04C: SPBC1921.04cdelta (deletion, competitive growth assay) PMID:20537132
- SPOM_SPBC19G7.18C: mrx17delta (deletion, cell growth assay) PMID:19264558
- SPOM_SPBC56F2.05C: SPBC56F2.05cdelta (deletion, cell growth assay) PMID:19264558
- SPOM_SPBC8E4.05C: SPBC8E4.05cdelta (deletion, competitive growth assay) PMID:20537132
- SPOM_SPCC1020.07: SPCC1020.07delta (deletion, cell growth assay) PMID:19264558
- SPOM_SPCC1259.08 (uncharacterized protein): SPCC1259.08delta (deletion, cell growth assay) PMID:19264558
- SPOM_SPCC1494.08C: SPCC1494.08cdelta (deletion, competitive growth assay) PMID:20537132
- SPOM_SPCC330.03C: SPCC330.03cdelta (deletion, competitive growth assay) PMID:20537132
- SPOM_SPCC4F11.03C: SPCC4F11.03cdelta (deletion, competitive growth assay) PMID:20537132
- SPOM_SPCC736.02: SPCC736.02delta (deletion, competitive growth assay) PMID:20537132
- spt20 (SAGA complex subunit Spt20): spt20delta (deletion, cell growth assay) PMID:23173672
- spt8: spt8delta (deletion, cell growth assay) PMID:19264558
- srr1: srr1delta (deletion, cell growth assay) PMID:37237082; srr1-H148A (amino_acid_mutation, Not assayed or wild type, cell growth assay) PMID:37237082; srr1-W157R (amino_acid_mutation, Not assayed or wild type, cell growth assay) PMID:37237082; 1 more
- srs2: srs2delta (deletion, cell growth assay) PMID:19264558; srs2delta (deletion, cell growth assay) PMID:17515930; srs2delta (deletion, cell growth assay) PMID:31149897
- ssb1: ssb1-1 (amino_acid_mutation, Not assayed or wild type, cell growth assay) PMID:37200372; ssb1-10 (amino_acid_mutation, Not assayed or wild type, cell growth assay) PMID:37200372
- ssb3: ssb3delta (deletion, cell growth assay) PMID:19264558; ssb3delta (deletion, competitive growth assay) PMID:20537132; ssb3delta (deletion, cell growth assay) PMID:26791325; 2 more
- stc1: stc1delta (deletion, competitive growth assay) PMID:20537132
- ste20: ste20delta (deletion, cell growth assay) PMID:19264558; ste20delta (deletion, competitive growth assay) PMID:20537132; ste20delta (deletion, cell growth assay) PMID:23703609
- stn1: stn1-226 (amino_acid_mutation, Not assayed or wild type, cell growth assay) PMID:29774234
- sul2 (sulfate transporter): sul2delta (deletion, cell growth assay) PMID:23173672
- svf1: svf1delta (deletion, competitive growth assay) PMID:20537132
- swi1: swi1-DDT-h1 (amino_acid_mutation, Not assayed or wild type, cell growth assay) PMID:22952839; swi1-E662K (amino_acid_mutation, Not assayed or wild type, cell growth assay) PMID:11030618; swi1-E662K (amino_acid_mutation, Not assayed or wild type, cell growth assay) PMID:20924116; 14 more
- swi3: swi3-146 (unknown, Not assayed or wild type, cell growth assay) PMID:11030618; swi3-E39 (amino_acid_mutation, Not assayed or wild type, cell growth assay) PMID:20967229; swi3-E59 (amino_acid_mutation, Not assayed or wild type, cell growth assay) PMID:20967229; 15 more
- tcg1: tcg1delta (deletion, competitive growth assay) PMID:20537132
- tdp1: tdp1delta (deletion, cell growth assay) PMID:19264558; tdp1delta (deletion, competitive growth assay) PMID:20537132; tdp1delta (deletion, competitive growth assay) PMID:30148840; 2 more
- tif308: tif308delta (deletion, cell growth assay) PMID:19264558
- tlg2: tlg2delta (deletion, competitive growth assay) PMID:20537132; tlg2delta (deletion, cell growth assay) PMID:23173672
- tom7: tom7delta (deletion, cell growth assay) PMID:26791325
- tor1: tor1delta (deletion, cell growth assay) PMID:38971312; tor1delta (deletion, cell growth assay) PMID:23703609
- trk1: trk1delta (deletion, cell growth assay) PMID:23173672
- trp1322: trp1322delta (deletion, competitive growth assay) PMID:20537132
- trt1: trt1delta (deletion, cell growth assay) PMID:19264558
- tsp0: tsp0delta (deletion, cell growth assay) PMID:19264558; tsp0delta (deletion, competitive growth assay) PMID:20537132
- tsr2: tsr2delta (deletion, competitive growth assay) PMID:20537132
- tyw1: tyw1delta (deletion, competitive growth assay) PMID:20537132
- ubi1 (ubiquitin-60S ribosomal protein L40 fusion protein): ubi1delta (deletion, cell growth assay) PMID:19264558
- ubp16 (ubiquitin hydrolase Ubp16): ubp16delta (deletion, cell growth assay) PMID:19264558
- ubp8: ubp8delta (deletion, cell growth assay) PMID:19264558
- ubp9: ubp9delta (deletion, competitive growth assay) PMID:20537132
- ufd1: ufd1-4 (amino_acid_mutation, Not assayed or wild type, cell growth assay) PMID:22730331; ufd1-2 (amino_acid_mutation, Not assayed or wild type, cell growth assay) PMID:22730331; ufd1-8 (amino_acid_mutation, Not assayed or wild type, cell growth assay) PMID:22730331; 4 more
- uge1 (UDP-glucose 4-epimerase Uge1): uge1delta (deletion, cell growth assay) PMID:19264558
- ulp1: ulp1delta (deletion, cell growth assay) PMID:38917328
- ulp2: ulp2delta (deletion, cell growth assay) PMID:26221037
- urk1: urk1delta (deletion, competitive growth assay) PMID:20537132
- vid21: vid21+ (wild_type, Knockdown, cell growth assay) PMID:30992049
- vps32: vps32delta (deletion, cell growth assay) PMID:19264558
- vps901: vps901delta (deletion, cell growth assay) PMID:19264558
- vts1 (RNA hairpin-binding protein): vts1delta (deletion, competitive growth assay) PMID:20537132
- wdr44: wdr44delta (deletion, competitive growth assay) PMID:20537132
- wdr7: wdr7delta (deletion, cell growth assay) PMID:26791325
- wee1: wee1delta (deletion, cell growth assay) PMID:26131711
- wtf21: wtf21delta (deletion, competitive growth assay) PMID:20537132
- ypa2 (serine/threonine-protein phosphatase 2A activator 2): ypa2delta (deletion, cell growth assay) PMID:19264558; ypa2delta (deletion, competitive growth assay) PMID:20537132
- zrg17: zrg17delta (deletion, competitive growth assay) PMID:20537132

Phenotype: sensitive to camptothecin
A phenotype observed in the vegetative growth phase of the life cycle in which cells show increased sensitivity to camptothecin. Cells stop growing (and may die) at a concentration of camptothecin that allows wild type cells to grow.
Identifier: FYPO:0000085
Synonyms: hypersensitive to camptothecin; sensitive to camptothecin during vegetative growth; sensitive to CPT
Parent terms: is a sensitive to DNA damaging agents
